Organism: Mus musculus
Source: Alliance of Genome Resources curated wild-type expression
Aspect: anatomical structure

Genes expressed here (2):
- Tagln (transgelin): (TS28, knock-in reporter) PMID:20428474
- Timp2 (tissue inhibitor of metalloproteinase 2): (TS28, RNA in situ) PMID:9285822

Structure: femoral artery
Identifier: EMAPA:35342
Parent terms: is a artery
